channel activity
Candida parapsilosis CDC317, Gene Ontology annotations

Enables the energy-independent facilitated diffusion of a solute through a transmembrane aqueous pore or channel. Stereospecificity is not exhibited but this transport may be specific for a particular molecular species or class of molecules.

Identifier: GO:0015267
Synonyms: channel/pore class transporter activity; nonselective channel activity
Parent terms: is a passive transmembrane transporter activity
Child terms with annotated genes: monoatomic ion channel activity (9); ammonium channel activity (1); gated channel activity (6)
Aspect: molecular function
Evidence codes: IEA electronic annotation

Genes annotated directly (1):
- AQY1 (Aqy1p): enables, IEA

Further genes annotated to more specific terms (10):
CPAR2_601040, CPAR2_803810, CCH1, CPAR2_600210, FLC2, SPO75, CPAR2_803500, GEF2, CPAR2_208050, PHM7
